# Clp1

Organism: Mus musculus
Source: miEAA, miRTarBase mature

microRNAs (2):
mmu-miR-149-5p, mmu-miR-9-5p
